Organism: Rattus norvegicus
Source: miEAA, miRWalk GO mature

microRNAs (2):
rno-miR-145-5p, rno-miR-31a-5p

microRNA set: GO0030033 microvillus assembly
